mitochondrial envelope
Sus scrofa, Gene Ontology annotations

The double lipid bilayer enclosing the mitochondrion and separating its contents from the cell cytoplasm; includes the intermembrane space.

Identifier: GO:0005740
Parent terms: is a organelle envelope; part of mitochondrion
Child terms with annotated genes: mitochondrial permeability transition pore complex (8); mitochondrial intermembrane space (74); mitochondrial membrane (629)
Aspect: cellular component
Further genes annotated only to more specific terms: 662
Evidence codes: IBA biological aspect of ancestor; IEA electronic annotation

Genes annotated directly (2):
- FKBP8 (FKBP prolyl isomerase 8): is active in, IBA | located in, IEA
- SLC25A20 (solute carrier family 25 member 20): is active in, IBA

Genes annotated directly: located in, IEA (15):
COX5B I3L7G3 A0A8W4FNI8 SDHD CIDEA BNIP3L IMMT TIMM8A TIMM8B ABCB6 HSD17B8 BNIP3 TOMM20 A0A5G2QRP7 TIMM10B
